Organism: Homo sapiens
Source: DGIdb

Targets (5):
- GMNN (geminin DNA replication inhibitor): DTC
- BAZ2B (bromodomain adjacent to zinc finger domain 2B): DTC
- CBX1 (chromobox 1): DTC
- MAPT (microtubule associated protein tau): DTC
- KDM4A (lysine demethylase 4A): DTC

Compound: MMV006389
